Compound: Tosyllysyl chloromethane
Species: Homo sapiens
Database: DSigDB
Evidence: text mining of abstracts

Genes named with it (2):
- PRSS3 (serine protease 3): PMID 24338707, 20502532, 22312468, 20438707, 21867440, 22954419
- F9 (coagulation factor IX): PMID 24338707, 23159167, 22629147, 21646446, 22750468, 21867440
